Therapeutic Target Database, successful target

Drugs by highest clinical status
Approved: Maribavir (inhibitor)

Function: Phosphorylates the antiviral nucleoside analog ganciclovir.
EC number: EC 2.7.1.-
Class: Kinase
Synonyms: UL97; Human cytomegalovirus UL97 protein kinase; HSRF3 protein
Gene: CMV UL97
Target: Cytomegalovirus Ganciclovir kinase (CMV UL97)
